Gene list: phosphatidylinositol-4-phosphate binding
Species: Homo sapiens
Database: Harmonizome dataset GO Molecular Function Annotations 2015
Description: Interacting selectively and non-covalently with phosphatidylinositol-4-phosphate, a derivative of phosphatidylinositol in which the inositol ring is phosphorylated at the 4' position. (Gene Ontology, GO_0070273)
Link: http://amigo.geneontology.org/amigo/term/GO:0070273
Set type: molecular function

Genes (16):
ARFIP1 ARFIP2 CERT1 DAB2IP GOLPH3 GOLPH3L JPH2 LANCL2 PLEKHA5 PLEKHA8 PLEKHF1 RS1 SESTD1 SH3PXD2B SNX3 WASHC2C
